nucleotidyltransferase activity
Gallus gallus, Gene Ontology annotations

Catalysis of the transfer of a nucleotidyl group from one compound (donor) to another (acceptor).

Identifier: GO:0016779
Parent terms: is a transferase activity, transferring phosphorus-containing groups
Child terms with annotated genes: polyribonucleotide nucleotidyltransferase activity (1); deoxycytidyl transferase activity (2); DNA polymerase activity (132); L-threonylcarbamoyladenylate synthase activity (3); adenylyltransferase activity (24); cytidylyltransferase activity (9); guanylyltransferase activity (9); uridylyltransferase activity (6); RNA polymerase activity (23); template-free RNA nucleotidyltransferase activity (1); diadenylate cyclase activity (1); cyclic GMP-AMP synthase activity (1)
Aspect: molecular function
Evidence codes: IBA biological aspect of ancestor; IEA electronic annotation

Genes annotated directly (1):
- MOCS3 (molybdenum cofactor synthesis 3): enables, IBA; IEA

Genes annotated directly: enables, IEA (123):
- A0A8V1A1B0
- A0A8V0XIR6
- LOC770705 (envelope glycoprotein gp95-like)
- A0A8V0WZG5
- A0A8V0XT59
- A0A8V0Y114
- A0A8V0YEU5
- A0A8V0YET1
- A0A8V0YTQ0
- A0A8V0XIV5
- A0A8V0XT67
- A0A8V0ZUX4
- CTU2 (cytosolic thiouridylase subunit 2)
- A0A8V1A2Z1
- A0A8V0ZIJ1
- OASL (2'-5'-oligoadenylate synthetase like)
- A0A8V0ZRZ0
- A0A8V0X645
- A0A8V0XQW6
- A0A8V0XYS6
- A0A8V0XJ57
- A0A8V0YFZ5
- A0A8V0Y419
- A0A8V0YQY6
- A0A8V0YQW0
- A0A8V0Y058
- A0A8V0YME6
- A0A8V0YEU7
- A0A8V0Y2K9
- A0A8V0X900
- LOC112530482 (uncharacterized LOC112530482)
- A0A8V0Y3V3
- A0A8V0XWV7
- A0A8V0X4T8
- POLL (DNA polymerase lambda)
- A0A8V0XLS0
- A0A8V0XXE2
- A0A8V0XTV7
- A0A8V0X1Q9
- PAPOLB (poly(A) polymerase beta)
- TRNT1 (tRNA nucleotidyl transferase 1)
- A0A8V0Y8J2
- A0A8V0ZSY6
- A0A8V0ZAU2
- A0A8V0Y9Z3
- A0A8V0XW86
- LOC121107320 (endogenous retrovirus group K member 10 Gag polyprotein-like)
- A0A8V0X5X9
- A0A8V0YLT9
- A0A8V0YIQ4
- A0A3Q3A7P9
- NMNAT3 (nicotinamide nucleotide adenylyltransferase 3)
- A0A8V0XHQ0
- A0A8V0YI70
- A0A8V1AAV0
- REV1 (REV1, DNA directed polymerase)
- A0A8V0XVL7
- ZCCHC6 (zinc finger CCHC-type containing 6)
- A0A8V0Y990
- A0A8V0X6B7
- A0A8V0Z7W3
- A0A8V0ZH10
- A0A8V0XUS9
- A0A8V0YG44
- A0A8V0Y1X7
- A0A8V0XU25
- NMNAT1 (nicotinamide nucleotide adenylyltransferase 1)
- ZCCHC11 (zinc finger CCHC-type containing 11)
- A0A8V0YJC3
- A0A8V0YEY6
- TERT (telomerase reverse transcriptase)
- A0A8V0ZRF6
- A0A8V0YA78
- A0A8V0YA88
- A0A8V0Z880
- A0A8V0XYS0
- A0A8V0X0A7
- LOC121110417 (uncharacterized LOC121110417)
- A0A8V0ZV91
- A0A8V0YRP7
- A0A8V0YKI3
- A0A8V0YNX5
- A0A8V0XNF0
- NUDT5 (nudix hydrolase 5)
- A0A8V0XSX5
- PAPOLG (poly(A) polymerase gamma)
- A0A8V0XZB9
- A0A8V0X4S9
- A0A8V0XJ92
- A0A8V1A6P0
- EIF2B3 (eukaryotic translation initiation factor 2B subunit gamma)
- A0A8V0XX97
- A0A3Q2UC66
- A0A3Q2UIC2
- RPP40 (ribonuclease P/MRP subunit p40)
- A0A8V0XDV3
- A0A8V0YEQ8
- LOC121109412 (endogenous retrovirus group K member 25 Pol protein-like)
- A0A8V0X5M5
- A0A8V0YLW0
- A0A3Q2UPW6
- A0A8V0YFA1
- LOC121108214 (uncharacterized LOC121108214)
- DNTT (DNA nucleotidylexotransferase)
- A0A8V0Y0T7
- A0A8V0YKF4
- A0A8V0Y8C3
- A0A8V0Y9F3
- LOC107052718 (endogenous retrovirus group K member 11 Pol protein)
- A0A8V0XZ87
- A0A8V0XUQ8
- A0A8V0ZN40
- A0A8V0XZV9
- A0A8V0YL38
- A0A8V0X712
- A0A8V0YIX1
- POLB (DNA polymerase beta)
- A0A8V0YBF1
- A0A8V0X6E3
- A0A8V0YNK3
- A0A8V0YDQ5
- A0A8V0XSC3
- A0A8V0YMG2

Further genes annotated to more specific terms (85):
A0A8V0WZD0 A0A8V0XFW7 A0A8V0XM72 A0A8V0ZIN8 A0A8V0ZP17 ADCY7 CDS1 CDS2 CGAS CHST4 CMAS DKC1 FAM46B FAM46C FAM46D FHIT FICD FLAD1 FPGT GALT GMPPB GPHN ISPD LOC112532301 LOC428714
MAD2L2 MTPAP NMNAT2 PAPD4 PAPD5 PAPD7 PAPSS1 PAPSS2 PCYT1A PCYT1B PCYT2 PNPT1 POLA1 POLD1 POLD3 POLD4 POLE POLG POLG2 POLH POLK POLN POLQ POLR1A POLR1B
POLR1C POLR1D POLR2A POLR2B POLR2C POLR2E POLR2F POLR2H POLR2I POLR2J POLR2K POLR2L POLR3A POLR3B POLR3H POLR3K POLRMT PRIM1 PRIM2 PRIMPOL PTGES3 REV3L RNGTT RTCB SELENOO
TAMM41 TENT5A TERF1 TERF2 THG1L UAP1 UAP1L1 UGP2 YRDC ZBTB8OS
